# positive regulation of cellular response to macrophage colony-stimulating factor stimulus (GO:1903974)

Organism: Mus musculus
Source: miEAA, GO Annotations indirect mature

microRNAs (14):
- mmu-let-7e-5p
- mmu-miR-124-3p
- mmu-miR-182-5p
- mmu-miR-1b-5p
- mmu-miR-203-3p
- mmu-miR-27a-3p
- mmu-miR-3097-5p
- mmu-miR-425-5p
- mmu-miR-466b-3p
- mmu-miR-466c-3p
- mmu-miR-466f-3p
- mmu-miR-466m-3p
- mmu-miR-466o-3p
- mmu-miR-466p-3p
